# aromatic amino acid biosynthetic process

Organism: Pseudomonas aeruginosa PAO1
Source: Gene Ontology annotations
Aspect: biological process
Evidence codes: IBA biological aspect of ancestor; IEA electronic annotation; ISS sequence or structural similarity

The chemical reactions and pathways resulting in the formation of an amino acid whose structure includes an aromatic ring.

Genes annotated directly (6):
- aroC (chorismate synthase): involved in, IEA; IBA
- PA2943 (phospho-2-dehydro-3-deoxyheptonate aldolase): involved in, IEA; IBA
- PA1750 (phospho-2-dehydro-3-deoxyheptonate aldolase): involved in, IEA; IBA; ISS PMID:15575692
- aroB (3-dehydroquinate synthase): involved in, IEA; IBA
- phzC1 (phenazine biosynthesis protein PhzC): involved in, IEA
- PA2843 (aldolase): involved in, IEA

Further genes annotated to more specific terms (32):
trpC, hisC2, trpA, hisI, trpB, pheC, phzE1, hisA, trpG, hisF1, PA5184, hisE, PA3139, hisH2, phhA, hisB, trpE, phhC, trpD, PA0335, trpF, hisC1, phnA, pabC, phnB,
hisF2, hisD, PA4939, pabB, pheA, hisG, hisH1

Identifier: GO:0009073
Synonyms: aromatic amino acid family anabolism; aromatic amino acid family biosynthesis; aromatic amino acid family formation; aromatic amino acid family synthesis
Parent terms: is a aromatic amino acid metabolic process; is a carboxylic acid biosynthetic process
Child terms with annotated genes: L-histidine biosynthetic process (14); L-tryptophan biosynthetic process (11); L-tyrosine biosynthetic process (1); 4-aminobenzoate biosynthetic process (1); L-phenylalanine biosynthetic process (5)
